Organism: Homo sapiens
Source: Enrichr library Rummagene transcription factors
Set type: gene sets mined from supplementary tables of open-access papers
Resource: https://rummagene.com/

Genes (15):
- ZNF569 (zinc finger protein 569)
- ZNF566 (zinc finger protein 566)
- GGN (gametogenetin)
- ZNF585B (zinc finger protein 585B)
- LGALS4 (galectin 4)
- SPINT2 (serine peptidase inhibitor, Kunitz type 2)
- CATSPERG (catsper channel auxiliary subunit gamma)
- PSMD8 (proteasome 26S subunit, non-ATPase 8)
- ZNF382 (zinc finger protein 382)
- MAP4K1 (mitogen-activated protein kinase kinase kinase kinase 1)
- KCNK6 (potassium two pore domain channel subfamily K member 6)
- DPF1 (double PHD fingers 1)
- HNRNPL (heterogeneous nuclear ribonucleoprotein L)
- ZNF585A (zinc finger protein 585A)
- ECH1 (enoyl-CoA hydratase 1)

Set: PMC2742312-1479-7364-3-3-221-S3.PDF-375-ZNF566 ZNF566
Study: PMC2742312
